mitochondrial permeability transition pore complex
Drosophila melanogaster, Gene Ontology annotations

A protein complex that connects the inner and outer membranes of animal mitochondria and acts as a pore that can open transiently to allow free diffusion of solutes between the mitochondrial matrix and the cytosol. The pore complex is formed of the voltage-dependent anion channel (VDAC), the adenine nucleotide translocase (ANT) and cyclophilin-D (CyP-D).

Identifier: GO:0005757
Synonyms: mitochondrial PT pore complex; MPTP complex
Parent terms: is a pore complex; is a mitochondrial protein-containing complex; part of mitochondrial envelope
Aspect: cellular component
Evidence codes: IBA biological aspect of ancestor

Genes annotated directly (2):
- Ant2 (Adenine nucleotide translocase 2): part of, IBA
- sesB (stress-sensitive B): part of, IBA
